Organism: Homo sapiens
Source: miEAA, miRPathDB GO Biological process mature

microRNAs (11):
hsa-miR-152-3p, hsa-miR-135a-5p, hsa-miR-628-5p, hsa-miR-29b-3p, hsa-miR-126-3p, hsa-miR-34c-5p, hsa-miR-663a, hsa-miR-582-5p, hsa-miR-140-5p, hsa-miR-34a-5p, hsa-miR-144-3p

microRNA set: positive regulation of lipid kinase activity
